Organism: Homo sapiens
Source: Human Phenotype Ontology gene annotations

Genes with this phenotype in their diseases (5):
- MASP2 (MBL associated serine protease 2): immunodeficiency due to MASP-2 deficiency (OMIM:613791, 1/1)
- SLC7A7 (solute carrier family 7 member 7): Lysinuric protein intolerance (ORPHA:470, very rare)
- DNASE1L3 (deoxyribonuclease 1L3): Hypocomplementemic urticarial vasculitis (ORPHA:36412, very frequent)
- GALK1 (galactokinase 1): Galactokinase deficiency (ORPHA:79237, very rare)
- PLD4 (phospholipase D family member 4): Systemic Lupus Erythematosus 18 (OMIM:621369, 4/4)

Further genes annotated to more specific terms (56):
IRF5, PRKCD, ETS1, IRAK1, TNIP1, SERPING1, CFB, BLK, CFD, HLA-DRB1, DNASE1, ITGAM, PXK, CFH, TLR7, STAT4, C5, C4A, MECP2, CFHR1, THBD, JAZF1, CR2, C7, SPINK5,
CD46, TNFAIP3, PTPN22, IGHG1, PLCG1, SPP1, TREX1, C8B, C9, LMNB2, PACS1, CTLA4, CFI, KIAA0319L, FCGR3B, TNFSF4, C8A, C1QA, BANK1, C3, FCGR2B, C1QB, IL10, SAT1, PDCD1,
DGKE, UBE2L3, CFHR3, C4B, C6, C1QC

Phenotype: Reduced circulating complement concentration
An immunodeficiency defined by the absent or suboptimal functioning of one of the complement system proteins.
Identifier: HP:0004431
Synonyms: Complement deficiency
Parent terms: is a Abnormality of complement system
Child terms with annotated genes: Decreased circulating complement factor I concentration (5); Decreased circulating complement factor H concentration (4); Decreased circulating complement factor B concentration (5); Decreased circulating complement C3 concentration (45); Partial functional complement factor D deficiency (1); Decreased circulating terminal complement component concentration (6); Decreased circulating C1q concentration (2); Decreased circulating complement C4 concentration (35)
